GO term: intercellular bridge
Species: Dictyostelium discoideum
Database: Gene Ontology annotations
Description: A direct connection between the cytoplasm of two cells that is formed following the completion of cleavage furrow ingression during cell division. They are usually present only briefly prior to completion of cytokinesis. However, in some cases, such as the bridges between germ cells during their development, they become stabilised.
Identifier: GO:0045171
Parent terms: is a cellular anatomical structure
Aspect: cellular component
Evidence codes: IDA direct assay

Genes annotated directly (1):
- dymA (dynamin like protein): located in, IDA PMID:31357517
